Gene list: PMC6547541-13059 2019 1713 MOESM2 ESM.xlsx-Betw UP-Unnamed 33
Species: Homo sapiens
Database: Enrichr library Rummagene signatures
Study: PMC6547541
Set type: gene sets mined from supplementary tables of open-access papers
Resource: https://rummagene.com/

Labelled up (33):
- LARP1 (La ribonucleoprotein 1, translational regulator)
- ELOB (elongin B)
- NKX2-2 (NK2 homeobox 2)
- TMSB4X (thymosin beta 4 X-linked)
- VARS1 (valyl-tRNA synthetase 1)
- RAB26 (RAB26, member RAS oncogene family)
- YBX1 (Y-box binding protein 1)
- RPS6KA5 (ribosomal protein S6 kinase A5)
- PPP1CA (protein phosphatase 1 catalytic subunit alpha)
- TCF7 (transcription factor 7)
- RPL4 (ribosomal protein L4)
- FZD8 (frizzled class receptor 8)
- PSMD4 (proteasome 26S subunit ubiquitin receptor, non-ATPase 4)
- SERPINE2 (serpin family E member 2)
- POLR2I (RNA polymerase II subunit I)
- ZNF385A (zinc finger protein 385A)
- ZFP36L2 (ZFP36 like 2 zinc finger CCCH-type)
- MAPRE3 (microtubule associated protein RP/EB family member 3)
- PRDM1 (PR/SET domain 1)
- TNFSF13 (TNF superfamily member 13)
- SLIT3 (slit guidance ligand 3)
- USP2 (ubiquitin specific peptidase 2)
- VEGFB (vascular endothelial growth factor B)
- RGMA (repulsive guidance molecule BMP co-receptor a)
- SSBP3 (single stranded DNA binding protein 3)
- INS (insulin)
- PSME1 (proteasome activator subunit 1)
- HSF4 (heat shock transcription factor 4)
- RPL31 (ribosomal protein L31)
- PIN1 (peptidylprolyl cis/trans isomerase, NIMA-interacting 1)
- TRIM6 (tripartite motif containing 6)
- PSMC2 (proteasome 26S subunit, ATPase 2)
- TAF9 (TATA-box binding protein associated factor 9)
